# organelle organization

Organism: Rattus norvegicus
Source: Gene Ontology annotations
Aspect: biological process
Further genes annotated only to more specific terms: 3047
Evidence codes: ISS sequence or structural similarity

A process that is carried out at the cellular level which results in the assembly, arrangement of constituent parts, or disassembly of an organelle within a cell. An organelle is an organized structure of distinctive morphology and function. Includes the nucleus, mitochondria, plastids, vacuoles, vesicles, ribosomes and the cytoskeleton. Excludes the plasma membrane.

Genes annotated directly (2):
- Gorasp2 (golgi reassembly stacking protein 2): involved in, ISS
- Tor1a (torsin family 1, member A): involved in, ISS

Identifier: GO:0006996
Synonyms: organelle organisation; single organism organelle organization
Parent terms: is a cellular component organization
Child terms with annotated genes: nucleus organization (149); mitochondrion organization (378); cytoskeleton organization (1226); endoplasmic reticulum organization (113); Golgi organization (123); peroxisome organization (35); vacuole organization (179); vesicle organization (343); P granule organization (4); lipid droplet organization (44); cilium organization (399); organelle fusion (141); organelle fission (377); organelle inheritance (11); chromosome organization (423); organelle assembly (890); phagosome maturation (27); endoplasmic reticulum-Golgi intermediate compartment organization (1); postsynaptic specialization organization (55); organelle disassembly (74)
